Norovirus GII/Hu/JP/2007/GII.P7_GII.14/Fukuoka/KK282 VP1 (gene: VP1)
Homo sapiens, Enrichr library Virus-Host PPI P-HIPSTer 2020

Set type: human proteins that interact, or are predicted to interact, with a virus or viral protein
Resource: http://phipster.org/

Genes (36):
- B2M (beta-2-microglobulin)
- HLA-DMA (major histocompatibility complex, class II, DM alpha)
- AP2A1 (adaptor related protein complex 2 subunit alpha 1)
- STAT1 (signal transducer and activator of transcription 1)
- BRCA1 (BRCA1 DNA repair associated)
- CD8A (CD8 subunit alpha)
- ARHGEF4 (Rho guanine nucleotide exchange factor 4)
- NPM1 (nucleophosmin 1)
- HLA-A (major histocompatibility complex, class I, A)
- BAG3 (BAG cochaperone 3)
- YWHAQ (tyrosine 3-monooxygenase/tryptophan 5-monooxygenase activation protein theta)
- YWHAH (tyrosine 3-monooxygenase/tryptophan 5-monooxygenase activation protein eta)
- UBD (ubiquitin like modifier D)
- RAD23B (RAD23 nucleotide excision repair protein B)
- VCAM1 (vascular cell adhesion molecule 1)
- TERF2 (telomeric repeat binding factor 2)
- SRC (SRC proto-oncogene, non-receptor tyrosine kinase)
- EP300 (EP300 lysine acetyltransferase)
- UBC (ubiquitin C)
- IGSF8 (immunoglobulin superfamily member 8)
- TTN (titin)
- ITGA4 (integrin subunit alpha 4)
- YWHAZ (tyrosine 3-monooxygenase/tryptophan 5-monooxygenase activation protein zeta)
- GRB2 (growth factor receptor bound protein 2)
- ELAVL1 (ELAV like RNA binding protein 1)
- YWHAE (tyrosine 3-monooxygenase/tryptophan 5-monooxygenase activation protein epsilon)
- SFN (stratifin)
- HLA-C (major histocompatibility complex, class I, C)
- FN1 (fibronectin 1)
- LILRB2 (leukocyte immunoglobulin like receptor B2)
- APP (amyloid beta precursor protein)
- YWHAB (tyrosine 3-monooxygenase/tryptophan 5-monooxygenase activation protein beta)
- LILRB1 (leukocyte immunoglobulin like receptor B1)
- STAT3 (signal transducer and activator of transcription 3)
- YWHAG (tyrosine 3-monooxygenase/tryptophan 5-monooxygenase activation protein gamma)
- ATM (ATM serine/threonine kinase)
